Gene list: Negative Regulation of Catabolic Process (GO:0009895)
Species: Homo sapiens
Database: Enrichr library GO Biological Process 2026
Set type: genes annotated to a Gene Ontology biological process
Resource: http://www.geneontology.org/

Genes (111):
- STAT3 (signal transducer and activator of transcription 3)
- RGP1 (RGP1 partner of RAB6A GEF complex)
- LEPR (leptin receptor)
- PTPN22 (protein tyrosine phosphatase non-receptor type 22)
- SNX12 (sorting nexin 12)
- IRAK3 (interleukin 1 receptor associated kinase 3)
- RIC1 (RIC1 partner of RAB6A GEF complex)
- SIRT2 (sirtuin 2)
- TLK2 (tousled like kinase 2)
- MTMR8 (myotubularin related protein 8)
- TBC1D14 (TBC1 domain family member 14)
- APOC1 (apolipoprotein C1)
- MTMR2 (myotubularin related protein 2)
- NQO1 (NAD(P)H quinone dehydrogenase 1)
- PRKCG (protein kinase C gamma)
- MAGEA3 (MAGE family member A3)
- BCL2 (BCL2 apoptosis regulator)
- SNX3 (sorting nexin 3)
- IL10 (interleukin 10)
- DAP (death associated protein)
- CIDEA (cell death inducing DFFA like effector a)
- WASHC1 (WASH complex subunit 1)
- BSCL2 (BSCL2 lipid droplet biogenesis associated, seipin)
- AZIN1 (antizyme inhibitor 1)
- KDM4A (lysine demethylase 4A)
- EP300 (EP300 lysine acetyltransferase)
- ADGRB1 (adhesion G protein-coupled receptor B1)
- EIF4G3 (eukaryotic translation initiation factor 4 gamma 3)
- TPT1 (tumor protein, translationally-controlled 1)
- HCAR3 (hydroxycarboxylic acid receptor 3)
- EIF4G2 (eukaryotic translation initiation factor 4 gamma 2)
- TREM2 (triggering receptor expressed on myeloid cells 2)
- EGFR (epidermal growth factor receptor)
- APOA2 (apolipoprotein A2)
- RASIP1 (Ras interacting protein 1)
- RRAGA (Ras related GTP binding A)
- GOLGA2 (golgin A2)
- KLHL22 (kelch like family member 22)
- STK38L (serine/threonine kinase 38 like)
- LEP (leptin)
- AKT1 (AKT serine/threonine kinase 1)
- ATRAID (all-trans retinoic acid induced differentiation factor)
- WDR6 (WD repeat domain 6)
- FOXK1 (forkhead box K1)
- FMN2 (formin 2)
- PDE3B (phosphodiesterase 3B)
- KIF25 (kinesin family member 25)
- SF3B3 (splicing factor 3b subunit 3)
- ADRA2A (adrenoceptor alpha 2A)
- CPTP (ceramide-1-phosphate transfer protein)
- CYP51A1 (cytochrome P450 family 51 subfamily A member 1)
- RRAGD (Ras related GTP binding D)
- MCL1 (MCL1 apoptosis regulator, BCL2 family member)
- EIF4E (eukaryotic translation initiation factor 4E)
- MLST8 (MTOR associated protein MLST8)
- SERPINB12 (serpin family B member 12)
- RRAGB (Ras related GTP binding B)
- AZIN2 (antizyme inhibitor 2)
- HP (haptoglobin)
- PHF20L1 (PHD finger protein 20 like 1)
- FOXK2 (forkhead box K2)
- RUBCN (rubicon autophagy regulator)
- DAPL1 (death associated protein like 1)
- CIDEC (cell death inducing DFFA like effector c)
- ERFE (erythroferrone)
- RPTOR (regulatory associated protein of MTOR complex 1)
- IL1B (interleukin 1 beta)
- CDK5RAP3 (CDK5 regulatory subunit associated protein 3)
- HMGCR (3-hydroxy-3-methylglutaryl-CoA reductase)
- EIF4G1 (eukaryotic translation initiation factor 4 gamma 1)
- MTMR9 (myotubularin related protein 9)
- MTOR (mechanistic target of rapamycin kinase)
- PIN1 (peptidylprolyl cis/trans isomerase, NIMA-interacting 1)
- ZKSCAN3 (zinc finger with KRAB and SCAN domains 3)
- TRIM27 (tripartite motif containing 27)
- TRIM25 (tripartite motif containing 25)
- FLNA (filamin A)
- AGAP2 (ArfGAP with GTPase domain, ankyrin repeat and PH domain 2)
- TAB2 (TGF-beta activated kinase 1 (MAP3K7) binding protein 2)
- CST3 (cystatin C)
- VHL (von Hippel-Lindau tumor suppressor)
- WNK1 (WNK lysine deficient protein kinase 1)
- ALK (ALK receptor tyrosine kinase)
- DAB2IP (DAB2 interacting protein)
- TNF (tumor necrosis factor)
- RRAGC (Ras related GTP binding C)
- NELL1 (neural EGFL like 1)
- UFSP2 (UFM1 specific peptidase 2)
- NRDE2 (NRDE-2, necessary for RNA interference, domain containing)
- MDM4 (MDM4 regulator of p53)
- ZDHHC7 (zDHHC palmitoyltransferase 7)
- ENDOU (endonuclease, poly(U) specific)
- MAGEA6 (MAGE family member A6)
- HCAR2 (hydroxycarboxylic acid receptor 2)
- RILP (Rab interacting lysosomal protein)
- BCL2L1 (BCL2 like 1)
- PHB1 (prohibitin 1)
- APOC3 (apolipoprotein C3)
- TAB3 (TGF-beta activated kinase 1 (MAP3K7) binding protein 3)
- MAD2L1 (mitotic arrest deficient 2 like 1)
- PPP1R3B (protein phosphatase 1 regulatory subunit 3B)
- BMF (Bcl2 modifying factor)
- TRIM40 (tripartite motif containing 40)
- HCAR1 (hydroxycarboxylic acid receptor 1)
- INS (insulin)
- IL10RA (interleukin 10 receptor subunit alpha)
- NUPR1 (nuclear protein 1, transcriptional regulator)
- MAD2L2 (mitotic arrest deficient 2 like 2)
- HGF (hepatocyte growth factor)
- PRKAA1 (protein kinase AMP-activated catalytic subunit alpha 1)
- MET (MET proto-oncogene, receptor tyrosine kinase)
